palmitoyl-(protein) hydrolase activity
Macaca mulatta, Gene Ontology annotations

Catalysis of the reaction: palmitoyl-protein + H2O = palmitate + protein.

Identifier: GO:0008474
Synonyms: palmitoyl-protein hydrolase activity; palmitoyl-protein thioesterase activity; palmitoyl-protein thiolesterase activity
Parent terms: is a thiolester hydrolase activity; is a palmitoyl hydrolase activity; is a catalytic activity, acting on a protein
Aspect: molecular function
Evidence codes: IBA biological aspect of ancestor; IEA electronic annotation

Genes annotated directly (3):
- ABHD10 (abhydrolase domain containing 10, depalmitoylase): enables, IBA; IEA
- PPT1 (palmitoyl-protein thioesterase 1): enables, IBA; IEA
- A0A5F8AN00: enables, IBA; IEA

Genes annotated directly: enables, IEA; IBA (5):
- ABHD17A (abhydrolase domain containing 17A, depalmitoylase)
- ABHD17B (abhydrolase domain containing 17B, depalmitoylase)
- LYPLA1 (lysophospholipase 1)
- LYPLA2 (lysophospholipase 2)
- LYPLAL1 (lysophospholipase like 1)

Genes annotated directly: enables, IEA (6):
- CLN5 (CLN5 lysosomal BMP synthase)
- ABHD13 (abhydrolase domain containing 13)
- CPT1C (carnitine palmitoyltransferase 1C)
- ABHD12 (abhydrolase domain containing 12, lysophospholipase)
- DESI1 (desumoylating isopeptidase 1)
- DESI2 (desumoylating isopeptidase 2)
